# cataract

Organism: Saccharomyces cerevisiae S288C
Source: Alliance of Genome Resources disease annotations
Evidence codes: IEA electronic annotation; IMP mutant phenotype; ISS sequence or structural similarity

A lens disease characterized by clouding of the lens inside the eye which leads to a decrease in vision.

Associated genes (41):
- AQY1 (Aqy1p): implicated via orthology, IEA based on MIP (Hsa)
- ARA1 (D-arabinose 1-dehydrogenase (NAD(P)(+)) ARA1): implicated via orthology, IEA based on Akr1b1 (Rno)
- CAB1 (pantothenate kinase): implicated via orthology, IEA based on PANK4 (Hsa), Pank4 (Mmu)
- CBF5 (pseudouridine synthase CBF5): implicated via orthology, IEA based on DKC1 (Hsa)
- CCS1 (copper chaperone CCS1): implicated, IMP PMID:30038027; ISS based on CCS (Hsa) PMID:30038027
- CIN4 (Arf family GTPase CIN4): implicated via orthology, IEA based on ARL2 (Hsa)
- CTA1 (catalase A): marker via orthology, IEA based on CAT (Hsa), Cat (Rno)
- CTT1 (catalase T): marker via orthology, IEA based on CAT (Hsa), Cat (Rno)
- CYS3 (cystathionine gamma-lyase CYS3): implicated via orthology, IEA based on Cth (Rno)
- DAK1 (dihydroxyacetone kinase): implicated via orthology, IEA based on TKFC (Hsa)
- DAK2 (dihydroxyacetone kinase): implicated via orthology, IEA based on TKFC (Hsa)
- ERG7 (lanosterol synthase ERG7): implicated via orthology, IEA based on LSS (Hsa), Lss (Mmu)
- ERG9 (bifunctional farnesyl-diphosphate farnesyltransferase/squalene synthase): implicated via orthology, IEA based on Fdft1 (Rno)
- ERV1 (flavin-linked sulfhydryl oxidase): implicated via orthology, IEA based on GFER (Hsa)
- FCP1 (protein serine/threonine phosphatase): implicated via orthology, IEA based on CTDP1 (Hsa)
- GAL7 (UDP-glucose:hexose-1-phosphate uridylyltransferase): implicated via orthology, IEA based on Galt (Rno); IEA based on GALT (Hsa)
- GCY1 (glycerol 2-dehydrogenase (NADP(+)) GCY1): implicated via orthology, IEA based on AKR1B1 (Hsa); IEA based on AKR1B1 (Hsa), Akr1b1 (Rno)
- GLR1 (glutathione-disulfide reductase GLR1): implicated via orthology, IEA based on Gsr (Rno) | marker via orthology, IEA based on GSR (Hsa)
- GSH1 (glutamate--cysteine ligase): implicated via orthology, IEA based on Gclc (Mmu)
- GTT2 (glutathione transferase GTT2): implicated via orthology, IEA based on GSTT1 (Hsa)
- HSF1 (stress-responsive transcription factor HSF1): implicated via orthology, IEA based on HSF4 (Hsa)
- MET12 (methylenetetrahydrofolate reductase (NAD(P)H) MET12): implicated via orthology, IEA based on MTHFR (Hsa)
- MET13 (methylenetetrahydrofolate reductase (NAD(P)H) MET13): implicated via orthology, IEA based on MTHFR (Hsa)
- NOP10 (snoRNP complex protein NOP10): implicated via orthology, IEA based on NOP10 (Hsa)
- OGG1 (8-oxoguanine glycosylase OGG1): implicated via orthology, IEA based on OGG1 (Hsa)
- PBS2 (mitogen-activated protein kinase kinase PBS2): implicated via orthology, IEA based on Map2k1 (Rno)
- PRO2 (glutamate-5-semialdehyde dehydrogenase): implicated via orthology, IEA based on ALDH18A1 (Hsa)
- SOD1 (superoxide dismutase SOD1): implicated via orthology, IEA based on SOD1 (Hsa)
- SOR1 (L-iditol 2-dehydrogenase SOR1): implicated via orthology, IEA based on Sord (Mmu)
- SOR2 (L-iditol 2-dehydrogenase SOR2): implicated via orthology, IEA based on Sord (Mmu)
- STE7 (mitogen-activated protein kinase kinase STE7): implicated via orthology, IEA based on Map2k1 (Rno)
- VPS73 (putative sugar transporter): marker via orthology, IEA based on Slc2a3 (Rno)
- VVS1 (Vvs1p): marker via orthology, IEA based on Slc2a3 (Rno)
- XYL2 (D-xylulose reductase XYL2): implicated via orthology, IEA based on Sord (Mmu)
- YBR219C (uncharacterized protein): implicated via orthology, IEA based on SLC33A1 (Hsa)
- YBR220C (uncharacterized protein): implicated via orthology, IEA based on SLC33A1 (Hsa)
- YHP1 (Yhp1p): implicated via orthology, IEA based on PITX3 (Hsa)
- YJR096W (aldo-keto reductase superfamily protein): implicated via orthology, IEA based on AKR1B1 (Hsa)
- YLL053C (uncharacterized protein): implicated via orthology, IEA based on MIP (Hsa)
- YPR1 (trifunctional aldehyde reductase/carbonyl reductase (NADPH)/glucose 1-dehydrogenase (NADP(+)) YPR1): implicated via orthology, IEA based on AKR1B1 (Hsa); IEA based on AKR1B1 (Hsa), Akr1b1 (Rno)
- ZWF1 (glucose-6-phosphate dehydrogenase): implicated via orthology, IEA based on G6pd (Rno)

Further genes annotated to more specific terms (25):
GYP8, SNF7, FKH1, TEL1, SHE4, SIR2, MCH5, SSA4, ESBP6, MCH4, SRC1, HST1, DFG10, HSP78, SSA2, RAD3, RAD10, MCH2, CDC24, HEH2, SSA1, HSP104, SIL1, SSA3, PET9

Identifier: DOID:83
Synonyms: cataracts; Lens Opacification; lens opacities; lens opacity; membranous cataract; membranous cataracts
Parent terms: is a monogenic disease; is a lens disease
Child terms with annotated genes: Kahrizi syndrome (1); Warburg micro syndrome (1); cataract 47 (4); cataract 48 (1); Sengers syndrome (1); Marinesco-Sjogren syndrome (1); cerebrooculofacioskeletal syndrome 2 (1); cerebrooculofacioskeletal syndrome 4 (1); 3-methylglutaconic aciduria type 7 (2); cataract 34 multiple types (1); cataract 46 juvenile-onset (2); cataract 11 multiple types (1); cataract 15 multiple types (2); cataract 5 multiple types (1); cataract 43 (1); cataract 31 multiple types (1); cataract 9 multiple types (1); cataract 44 (1); hereditary spastic paraplegia 9A (1); diabetic cataract (1); senile cataract (13)
